Organism: Homo sapiens
Source: Harmonizome dataset GO Biological Process Annotations
Set type: biological process
Association: gene-biological process associations from curated gene annotations
Measurement: association by literature curation

Genes (18):
BATF, RELB, BCL3, RORC, FOXP1, RC3H2, LEF1, EOMES, ATP7A, RORA, IL4, IL12B, IL18R1, PTGER4, GATA3, RC3H1, SEMA4A, IFNG

Gene set: t cell differentiation involved in immune response
The process in which an antigenically naive T cell acquires the specialized features of an effector, regulatory, or memory T cell as part of an immune response. Effector T cells include cells which provide T cell help or exhibit cytotoxicity towards other cells. (Gene Ontology, GO_0002292)
Link: http://amigo.geneontology.org/amigo/term/GO:0002292
